Nitratidesulfovibrio vulgaris DP4: curated Gene Ontology annotations
Source: UniProt-GOA
Evidence codes: ISS sequence or structural similarity

glycerol metabolic process (biological process, GO:0006071)
- glpK (Glycerol kinase): involved in, ISS

glycerol kinase activity (molecular function, GO:0004370)
- glpK: enables, ISS
